# Atg12-Atg5-Atg16 complex

Organism: Caenorhabditis elegans
Source: Gene Ontology annotations
Aspect: cellular component
Evidence codes: IBA biological aspect of ancestor; NAS non-traceable author statement

A protein complex required for the expansion of the autophagosomal membrane. In budding yeast, this complex consists of Atg12p, Atg5p and Atg16p.

Genes annotated directly (4):
- atg-16.1 (Autophagic-related protein 16.1): part of, NAS PMID:24185444; IBA
- atg-16.2 (Autophagic-related protein 16.2): part of, NAS PMID:24185444; IBA
- atg-5 (Autophagy-related protein 5): part of, NAS PMID:24185444; IBA
- lgg-3 (Ubiquitin-like protein atg-12): part of, NAS PMID:24185444; IBA

Identifier: GO:0034274
Parent terms: is a transferase complex; part of cytoplasm
